Organism: Mus musculus
Source: miEAA, GO Annotations indirect mature

microRNAs (1):
mmu-miR-15a-5p

microRNA set: snRNA modification (GO:0040031)
